Organism: Homo sapiens
Source: GenCC gene-disease validity submissions

Genes (3):
- DLK1 (delta like non-canonical Notch ligand 1): supportive (autosomal dominant, Orphanet) PMID:30733078
- MKRN3 (makorin ring finger protein 3): supportive (autosomal dominant, Orphanet) PMID:23738509
- KISS1R (KISS1 receptor): supportive (autosomal dominant, Orphanet) PMID:32228714

Disease: genetic central precocious puberty in female
Identifier: MONDO:0958354
